microRNA set: keratinocyte development (GO:0003334)
Species: Homo sapiens
Database: miEAA, GO Annotations indirect mature

microRNAs (23):
hsa-miR-6736-5p, hsa-miR-877-3p, hsa-miR-6742-3p, hsa-miR-4299, hsa-miR-4701-3p, hsa-miR-129-5p, hsa-miR-3145-5p, hsa-miR-658, hsa-miR-507, hsa-miR-557, hsa-miR-548p, hsa-miR-450b-5p, hsa-miR-1233-3p, hsa-miR-1225-3p, hsa-miR-1323, hsa-miR-1262, hsa-miR-1247-3p, hsa-miR-548o-3p, hsa-miR-542-3p, hsa-miR-6776-5p, hsa-miR-4738-3p, hsa-miR-18a-5p, hsa-let-7a-5p
